Compound: CARBONYL CYANIDE M-CHLOROPHENYLHYDRAZONE
Species: Homo sapiens
Database: DGIdb

Targets (4):
- AR (androgen receptor): DTC
- CYP3A4 (cytochrome P450 family 3 subfamily A member 4): DTC
- MAPT (microtubule associated protein tau): DTC
- TSHR (thyroid stimulating hormone receptor): DTC
